Gene list: Immunoglobulin C1-set
Species: Homo sapiens
Database: Enrichr library InterPro Domains 2019
Set type: genes whose proteins contain a domain or belong to a family
Resource: https://www.ebi.ac.uk/interpro/

Genes (65):
AZGP1, B2M, BTNL2, CD1A, CD1B, CD1C, CD1D, CD1E, CD276, FCGRT, HFE, HHLA2, HLA-A, HLA-B, HLA-C, HLA-DMA, HLA-DMB, HLA-DOA, HLA-DOB, HLA-DPA1, HLA-DPB1, HLA-DQA1, HLA-DQA2, HLA-DQB1, HLA-DQB2,
HLA-DRA, HLA-DRB1, HLA-DRB3, HLA-DRB4, HLA-DRB5, HLA-E, HLA-F, HLA-G, HLA-H, IGHA1, IGHA2, IGHD, IGHE, IGHG1, IGHG2, IGHG3, IGHG4, IGHM, IGKC, IGLC1, IGLC2, IGLC3, IGLC6, IGLC7, IGLL1,
IGLL5, MICA, MICB, MR1, NCR3LG1, SIRPA, SIRPB1, SIRPG, TAPBP, TAPBPL, TRBC1, TRBC2, TRDC, TRGC1, TRGC2
